Disease: combined oxidative phosphorylation deficiency 45
Species: Rattus norvegicus
Database: Rat Genome Database disease ontology annotations
Description: A combined oxidative phosphorylation deficiency that has material basis in homozygous or compound heterozygous mutation in the MRPL12 gene on chromosome 17q25.3.
Identifier: DOID:0112113
Synonyms: COXPD45; MRPL12-RELATED CONDITION
Parent terms: is a autosomal recessive disease; is a combined oxidative phosphorylation deficiency
Evidence codes: ISO sequence orthology

Genes annotated directly (1):
- Mrpl12 (mitochondrial ribosomal protein L12): ISO from ClinVar; ISO from OMIM
